Organism: Mus musculus
Source: miEAA, GO Annotations indirect mature

microRNAs (33):
- mmu-let-7b-5p
- mmu-let-7e-5p
- mmu-miR-1192
- mmu-miR-126a-5p
- mmu-miR-130b-3p
- mmu-miR-141-3p
- mmu-miR-145a-5p
- mmu-miR-148a-3p
- mmu-miR-155-5p
- mmu-miR-181a-5p
- mmu-miR-181b-5p
- mmu-miR-199a-5p
- mmu-miR-200a-3p
- mmu-miR-210-3p
- mmu-miR-2136
- mmu-miR-223-3p
- mmu-miR-23a-3p
- mmu-miR-23b-3p
- mmu-miR-29a-3p
- mmu-miR-29b-2-5p
- mmu-miR-29b-3p
- mmu-miR-3074-5p
- mmu-miR-31-5p
- mmu-miR-335-3p
- mmu-miR-466d-5p
- mmu-miR-466f-3p
- mmu-miR-466i-5p
- mmu-miR-466k
- mmu-miR-466l-5p
- mmu-miR-495-3p
- mmu-miR-691
- mmu-miR-7b-5p
- mmu-miR-875-3p

microRNA set: negative regulation of immune response (GO:0050777)
